Compound: PD189184
Species: Homo sapiens
Database: Probes & Drugs

Targets (8):
- GRIN3B (glutamate ionotropic receptor NMDA type subunit 3B): biochemical pActivity 5.4
- GRIN3A (glutamate ionotropic receptor NMDA type subunit 3A): biochemical pActivity 5.4
- GRIN2B (glutamate ionotropic receptor NMDA type subunit 2B): biochemical pActivity 5.4
- GRIN2D (glutamate ionotropic receptor NMDA type subunit 2D): biochemical pActivity 5.4
- GRIN2A (glutamate ionotropic receptor NMDA type subunit 2A): biochemical pActivity 5.4
- GRIN1 (glutamate ionotropic receptor NMDA type subunit 1): biochemical pActivity 5.4
- GRIN2C (glutamate ionotropic receptor NMDA type subunit 2C): biochemical pActivity 5.4
- SCN2A (sodium voltage-gated channel alpha subunit 2): biochemical pActivity 6.85
